endoplasmic reticulum-endosome tether activity
Rattus norvegicus, Gene Ontology annotations

The binding activity of a molecule that brings together an endosome membrane and an ER membrane either via membrane lipid binding or by interacting with an endosome protein, to establish and facilitate organelle exchange.

Identifier: GO:0170016
Parent terms: is a endoplasmic reticulum-organelle membrane tether activity
Aspect: molecular function
Evidence codes: IDA direct assay; IEA electronic annotation; ISO sequence orthology

Genes annotated directly (3):
- Zfyve27 (zinc finger FYVE-type containing 27): enables, IDA PMID:25855459; IEA; ISO
- Vapa (VAMP associated protein A): enables, ISO
- Pdzd8 (PDZ domain containing 8): enables, IEA; ISO
